Organism: Homo sapiens
Source: DoRothEA, low-confidence levels D and E
Confidence scale: A (highest, curated) to E (lowest, predicted from motifs or co-expression)

Confidence E, negative mode of regulation (3):
AFP, MUC5AC, MYB

Confidence E, positive mode of regulation (449):
AASS, ACACB, ACKR2, ACLY, ADAMTS5, ADARB1, ADCY5, ADCY9, ADGRD1, ADPRH, ADRA1A, AFF1, AFF2, AFF4, AGAP1, AGO2, AGPAT2, AGTR1, AHNAK, AKAP1, AKAP13, AKT3, AMOTL1, ANGPTL1, ANKRD40,
ANO6, ANTXR2, AOX1, APBB2, AR, ARHGAP10, ARHGAP31, ARHGAP35, ARHGAP6, ARHGEF12, ARHGEF17, ARID5B, ARL13B, ARNT, ASAP2, ASH1L, ATF6, ATL1, ATL3, ATP10A, ATP5IF1, ATP8B2, ATXN1L, AVPR1A, AXL,
BACE1, BAZ1B, BBX, BCL2L2, BCL6, BMPR1A, BOD1L1, BRD3, BTBD7, C1orf198, C1QTNF1, C3orf70, C6orf89, CACNA1H, CACNB2, CALCRL, CALD1, CAMSAP2, CASC3, CASQ2, CAVIN2, CCDC50, CDC37L1, CDC42BPA, CDC42BPB,
CDH19, CDKN1A, CELF2, CFAP97, CFL2, CHD5, CHD9, CHURC1, CLASP1, CLIC4, CLIP1, CLMN, CMKLR1, CNOT8, CNR1, COL6A3, COL8A1, COPS8, CORO6, CPED1, CRIM1, CRTAP, CRTC3, CRYBG3, CSPG4,
CTBP2, CTTNBP2, CYP2U1, CYP4B1, DAAM2, DAG1, DCAF6, DCBLD2, DGKG, DIP2C, DIXDC1, DNPH1, DOCK1, DOCK11, DSE, DSEL, DST, DSTN, DTNA, DYNC1H1, DYNC1I1, DYNC1LI2, DYNC2H1, ECHS1, ECPAS,
EEF2K, EGFR, EIF4EBP2, EOGT, EPM2A, EPS8, ERC1, ETNK2, F8, FAM168B, FAM20B, FBN1, FBXL3, FBXO32, FER, FERMT2, FKBP5, FLNB, FNDC3B, FOXN3, FOXO1, FOXO3, FSCN1, FSTL1, FTO,
FZD4, GEMIN5, GLG1, GLUL, GNS, GOLPH3, GRB10, H6PD, HACD1, HDDC3, HERC2, HIP1, HIPK1, HIPK3, HOOK3, HSPG2, HUWE1, ID4, IFT54, IGF1R, IGSF9B, IL6ST, INO80, INPP5A, IPO9,
IRAG1, ISM1, ITGA1, ITGA9, ITPR1, ITSN1, JADE1, JADE2, JCAD, JPH2, KANK1, KANK2, KATNAL1, KCNA5, KCNAB1, KCNB1, KCNIP3, KCNK3, KCNMB1, KCTD10, KIAA1671, KIDINS220, KIF13A, KIF16B, KIF5C,
KLF15, KLF7, KLHL26, KLHL29, KLHL42, KMT2C, LAMA2, LAMB1, LAMC1, LARP1, LATS2, LEPROT, LMOD1, LONRF2, LONRF3, LPP, LYVE1, MACF1, MAGI2, MALSU1, MAMDC2, MAN1A1, MAP1B, MAP3K6, MAP7D3,
MARK1, MBNL1, MCAM, MCFD2, MECP2, MED13L, MERTK, MFAP5, MFGE8, MKLN1, MOCS1, MPDZ, MSRB3, MTCL2, MTMR12, MTSS1, MYCBP2, MYH11, MYO9A, MYOM1, NACC2, NAP1L2, NAV2, NCKAP1, NCOA1,
NCOA3, NECAB1, NEXN, NFATC3, NFIA, NFIC, NID1, NKD1, NPTXR, NT5DC3, NTRK3, NUDT16, OCRL, OR51E2, OSBPL9, OSTM1, OTUD7B, PACSIN2, PAFAH1B1, PAK3, PALLD, PARD3B, PBX1, PCDHGB7, PDE4DIP,
PDZRN4, PHACTR2, PHF20, PID1, PIK3R1, PITPNA, PJA2, PKD2, PLCB1, PLCE1, PLEKHA1, PLPP1, PLPP3, PLXNB1, PPM1L, PPP1CB, PPP1R12A, PRDM11, PRDM2, PRELP, PRICKLE2, PRKAA1, PRKAG2, PRKD1, PRUNE2,
PTPN11, PTPN14, PTPN21, PTPRG, PTPRM, PYGB, RAB11FIP2, RABEP1, RABGAP1, RAI2, RASSF3, RASSF4, RASSF8, RBM24, RBMS3, RBPMS, RBPMS2, RBSN, RDX, RECQL, RERE, REV3L, RFLNA, RHOBTB3, RHOU,
RNF115, ROCK1, ROCK2, RPRD1A, RSF1, RUSC2, SAMHD1, SASH1, SCARB2, SCRN1, SEL1L, SEPTIN10, SERINC1, SERINC3, SERPINF1, SERPINF2, SESTD1, SETBP1, SETD2, SETD7, SGCB, SH3PXD2B, SLC16A12, SLC25A18, SLC2A13,
SLC7A6, SORBS2, SORT1, SOX5, SPARCL1, SPART, SPEN, SPIRE1, SPOCK1, SPTBN1, SRL, SRPX, SSH2, STAC2, STARD13, STS, SUN2, SUSD5, SVIL, SYNE3, SYNPO2, SYT11, TACC1, TAF4, TAF5L,
TAOK1, TBC1D1, TBC1D2B, TBX15, TCAF1, TCEAL1, TCEAL4, TCF12, TCF20, TCF7L2, TEAD1, TGFBR2, TGFBR3, TGOLN2, TIMP3, TLDC2, TLE1, TLN1, TLN2, TMEM131, TMEM181, TMEM245, TMEM43, TMEM47, TMTC1,
TNFRSF4, TNS1, TNS2, TOB2, TOGARAM2, TOP2B, TOR1AIP1, TRIM44, TTC28, TTLL7, UBR3, UGGT2, UNC13B, USP13, USP34, USP44, USP47, USP53, USP54, UTRN, VCL, VEZF1, VGLL3, VIT, VPS13C,
VPS13D, VXN, WASF1, WASF2, WASF3, WDFY3, WDR35, WWC2, WWC3, YIPF6, YPEL2, ZBED3, ZBTB16, ZBTB38, ZBTB47, ZBTB8A, ZEB1, ZFPM2, ZFR, ZHX3, ZMIZ1, ZMYND11, ZNF106, ZNF354C

Transcription factor: ZFHX3 (zinc finger homeobox 3)
